Transcription factor: ZNF146 (zinc finger protein 146)
Species: Homo sapiens
Database: ChEA3 tissue library, liver
Content: genes co-expressed with the factor in samples of this tissue

Co-expressed genes (300):
MATR3, DHX15, SYNCRIP, CSDE1, SMARCA5, ABCE1, GTF3C3, POLR2B, SMARCAD1, PTBP3, XPO4, XPO1, CAPRIN1, U2SURP, SENP6, NUP133, SLK, ZSCAN12, FAR1, MTREX, CAND1, DDX6, SCAF8, UBA2, TRIP12,
NAA15, FUBP1, HAUS6, NAA25, XPOT, PRPF40A, CLTC, NUDT21, LARS1, OGA, EPRS1, PDS5A, XRCC5, RASA1, FXR1, SF3B1, DHX9, PHF6, ZFR, NUP58, ETF1, EXOC1, G3BP1, STRN, TASOR,
RANBP2, SP3, EIF3A, FKTN, IPO5, UBA6, TOP2B, THAP12, YME1L1, HNRNPK, DNM1L, SRPK1, TEX10, CPSF6, ADAM17, NCBP1, BCAT1, HP1BP3, NSMAF, ZKSCAN8, PICALM, CCDC14, KDM5B, TCF12, CBX3,
TDG, RYK, UBXN7, ZZZ3, CKAP5, IARS1, IPO7, DHX40, DDX50, TOPBP1, BTBD1, TM9SF3, ADNP2, RLIM, HNRNPDL, RBAK, HEATR1, TNPO1, IFT80, FBXO45, DDX21, WDR75, G3BP2, AP3B1, ANKIB1,
SRSF1, TPR, GSPT1, INTS2, CEP290, ERI1, RALGAPB, COPS2, SRP72, ASCC3, COPB1, MED23, CEBPZ, PPAT, ZFP62, AQR, WAC, RBM27, LSM14A, ZNF510, EIF3E, SOCS4, GTF3C4, HNRNPC, MAK16,
VIRMA, MFN1, USP47, PDCD6IP, SPTLC1, PRKCI, ZBTB6, KDM3B, NOL8, AP3M1, OSBPL3, KIAA0753, MIB1, ZNF227, EIF3M, OXSR1, LTN1, RPS6KB1, GPSM2, HNRNPA1, TP53BP1, TASOR2, ADAM10, USP25, CCP110,
AGFG1, SINHCAF, CAB39, ATP11B, SRSF10, ECPAS, MARCHF7, CPAP, ZNF304, INTS8, RIF1, ZNF84, HNRNPR, SMCHD1, MAP3K7, CTBP2, CDC23, RPL6, UBE2E1, PPP1CC, ZNF207, TNKS2, ZNF175, RBM12, AP2B1,
DDX42, KPNA4, ZMYM4, PIKFYVE, BCLAF1, PRP4K, CSE1L, NUP205, STXBP5, CCT6A, DBF4, ANKRD27, TARS1, TCERG1, KDM1A, IQCB1, SEPTIN2, RAB3GAP1, PNRC2, CNOT1, SUPT16H, WDFY1, EIF4B, GALNT7, RANBP6,
ZBTB26, CHD4, VPS35, COG5, GMPS, DYNC1LI2, ATP7A, MTA2, BBS7, ATMIN, NRAS, CEP97, METAP1, DESI2, ZNF45, MSANTD4, WDHD1, ZNF664, EXOC5, NSD3, QSER1, NEMP1, USP48, KIF5B, FBXO30,
CCT8, GEMIN5, NKAPD1, RMP64, LRPPRC, ZFP91, RPL7AP10, PCNX4, ZNF518B, SACS, DCAF16, HLTF, ACAP2, DPY19L3, DDX20, FIGNL1, PAPOLA, UBR5, USP45, DDX1, ZNF561, PPP1R12A, CDV3, ATM, CEP295,
CDC27, SLC30A9, NUP107, OSBPL8, RPL7, PTAR1, RPL7L1, KIDINS220, ZBTB11, ZC3H7A, TEAD1, NPM1, NEDD1, PCYT1A, TANC1, PKN2, DNA2, RP11-598P20.3, HSPA8, MCMBP, SLF2, SLC30A6, NDC1, VN1R81P, CSNK2A1,
EPG5, USP24, SF3B3, THOC2, ARCN1, BTAF1, DPP8, PRPF39, SMC5, EIF2A, USP32P3, SLC4A7, PPP6R3, RCOR1, MTX3, SLC25A14P1, TAF2, MTMR9, ZNF551, BAZ1B, RABGAP1, DIS3, BRD7, SGO2, PLEKHA8
